# ncRNAs in Wnt signaling in hepatocellular carcinoma

Organism: Homo sapiens
Source: Harmonizome dataset WikiPathways Pathways 2024
Set type: pathway
Association: protein-pathway associations from curated pathways
Measurement: association by literature curation

Genes (85):
FZD9 WNT2B FZD5 RYK MYC APC CSNK2B FZD2 FZD3 CCND2 ELAVL1 MTDH WNT5A SOST SFRP4 FZD6 ROR2 PORCN CSNK2A2 WNT6 ROR1 TCF7L2 SFRP1 JUN WNT7A
FZD7 FRAT2 AXIN1 CSNK1E WNT7B NKD2 SENP2 NKD1 GSK3B CXXC4 FRAT1 CSNK1A1L KLF4 WNT16 CSNK1A1 LRP6 CCND1 SFRP5 CCND3 WNT11 CSNK2A1 CER1 DKK2 SOX17 WNT3
SERPINF1 WNT1 WNT10B NOTUM WNT5B SFRP2 CTBP1 CTBP2 DVL2 KREMEN1 CTNNBIP1 PLAU WNT4 FZD10 FZD1 CSNK2A3 WNT10A TCF7 WNT3A DKK4 LEF1 TCF7L1 LRP5 WIF1 CHD8
DVL1 FZD8 NLK EZH2 CTNNB1 SOX7 WNT2 DKK1 FOSL1 DVL3

Link: https://www.wikipathways.org/pathways/WP4336.html
